autosomal recessive limb-girdle muscular dystrophy type 23
Rattus norvegicus, Alliance of Genome Resources disease annotations

An autosomal recessive limb-girdle muscular dystrophy characterized by slowly progressive proximal muscle weakness primarily affecting the lower limbs and resulting in gait difficulties that has material basis in y homozygous or compound heterozygous mutation in the LAMA2 gene on chromosome 6q22.

Identifier: DOID:0061132
Synonyms: autosomal recessive limb-girdle muscular dystrophy 23; LGMDR23
Parent terms: is a autosomal recessive limb-girdle muscular dystrophy
Evidence codes: IEA electronic annotation

Associated genes (1):
- Lama2 (laminin subunit alpha 2): implicated via orthology, IEA based on LAMA2 (Hsa)
